Gene set: pyrimidine ribonucleotide metabolic process
Species: Homo sapiens
Database: Harmonizome dataset GO Biological Process Annotations 2015
Description: The chemical reactions and pathways involving a pyrimidine ribonucleotide, a compound consisting of nucleoside (a pyrimidine base linked to a ribose sugar) esterified with a phosphate group at either the 3' or 5'-hydroxyl group of the sugar. (Gene Ontology, GO_0009218)
Link: http://amigo.geneontology.org/amigo/term/GO:0009218
Set type: biological process

Genes (25):
CTPS2, ENTPD4, RP2, NME6, NME3, DHODH, UPRT, UCKL1, CTPS1, UCK1, UPP1, NME4, NME5, AK3, NME7, CAD, UCK2, DPYD, NME9, CMPK1, NME1, AK5, UMPS, NME8, UPP2
